myosin II filament assembly
Dictyostelium discoideum, Gene Ontology annotations

The formation of a bipolar filament composed of myosin II molecules.

Identifier: GO:0031036
Parent terms: is a myosin filament assembly; is a myosin II filament organization
Aspect: biological process
Evidence codes: IMP mutant phenotype; TAS traceable author statement

Genes annotated directly (2):
- pakA (PAKA subfamily protein kinase): acts upstream of or within, IMP PMID:10545500
- pkbA (AKT family protein kinase): acts upstream of or within, TAS PMID:15473840
